ergosterol O-acyltransferase activity
Schizosaccharomyces pombe, Gene Ontology annotations

Catalysis of the reaction: acyl-CoA + ergosterol = CoA + ergosterol ester.

Identifier: GO:0034737
Parent terms: is a sterol O-acyltransferase activity
Aspect: molecular function
Evidence codes: IBA biological aspect of ancestor

Genes annotated directly (2):
- are1 (acyl-coA-sterol acyltransferase Are1): enables, IBA
- are2 (acyl-coA-sterol acyltransferase Are2): enables, IBA
